# trichotillomania

Organism: Xenopus tropicalis
Source: Alliance of Genome Resources disease annotations
Evidence codes: IEA electronic annotation

An impulse control disorder that involves the uncontrollable plucking of ones hair.

Associated genes (2):
- hoxb8 (homeobox B8): implicated via orthology, IEA based on Hoxb8 (Mmu)
- slitrk1 (SLIT and NTRK like family member 1): implicated via orthology, IEA based on SLITRK1 (Hsa)

Identifier: DOID:0050587
Synonyms: trichotillomanias; TTM
Parent terms: is a impulse control disorder
